Organism: Canis lupus familiaris
Source: Gene Ontology annotations
Aspect: biological process
Evidence codes: IEA electronic annotation

Genes annotated directly: involved in, IEA (8):
SMPD1, CLIP3, DAB2, TFR2, LRP1, SNCA, APOE, FLOT1

Further genes annotated to more specific terms (77):
- LOC609523 (signal-regulatory protein beta-1)
- VTN (vitronectin)
- VPS28 (VPS28 subunit of ESCRT-I)
- RAB31 (RAB31, member RAS oncogene family)
- SFRP4 (secreted frizzled related protein 4)
- FCGR2B (Fc fragment of IgG receptor IIb)
- ATAD1 (ATPase family AAA domain containing 1)
- B2M (beta-2-microglobulin)
- LOC100687983 (annexin A2-like)
- CD63 (CD63 molecule)
- PICK1 (protein interacting with PRKCA 1)
- F2RL1 (F2R like trypsin receptor 1)
- TBC1D5 (TBC1 domain family member 5)
- APPL2 (adaptor protein, phosphotyrosine interacting with PH domain and leucine zipper 2)
- LOC119868972 (signal-regulatory protein beta-1-like)
- A0A8I3PDV7
- AHSG (alpha 2-HS glycoprotein)
- CLN3 (CLN3 lysosomal/endosomal transmembrane protein, battenin)
- CBL (Cbl proto-oncogene)
- FCER1G (Fc epsilon receptor Ig)
- ANGPT1 (angiopoietin 1)
- PTPRC (protein tyrosine phosphatase receptor type C)
- MAGI2 (membrane associated guanylate kinase, WW and PDZ domain containing 2)
- TULP1 (TUB like protein 1)
- SFTPD (surfactant protein D)
- MERTK (MER proto-oncogene, tyrosine kinase)
- ANXA2 (annexin A2)
- TREM2 (triggering receptor expressed on myeloid cells 2)
- CLU (clusterin)
- LMAN2 (lectin, mannose binding 2)
- IL2RB (interleukin 2 receptor subunit beta)
- CCR7 (C-C motif chemokine receptor 7)
- RAB27A (RAB27A, member RAS oncogene family)
- NTF3 (neurotrophin 3)
- A0A8I3P6W8
- CD47 (CD47 molecule)
- LDLRAP1 (low density lipoprotein receptor adaptor protein 1)
- PRKACA (protein kinase cAMP-activated catalytic subunit alpha)
- GREM1 (gremlin 1, DAN family BMP antagonist)
- EGF (epidermal growth factor)
- APOA1 (apolipoprotein A1)
- CDC42 (cell division cycle 42)
- CAMK1D (calcium/calmodulin dependent protein kinase ID)
- PPT1 (palmitoyl-protein thioesterase 1)
- SERPINE1 (serpin family E member 1)
- LOC485809 (signal-regulatory protein beta-1)
- NLGN1 (neuroligin 1)
- APPL1 (adaptor protein, phosphotyrosine interacting with PH domain and leucine zipper 1)
- SIRPA (signal regulatory protein alpha)
- PLCG2 (phospholipase C gamma 2)
- PYCARD (PYD and CARD domain containing)
- SYK (spleen associated tyrosine kinase)
- C2 (complement C2)
- WNT3A (Wnt family member 3A)
- FCGR1A (Fc fragment of IgG receptor Ia)
- DOCK2 (dedicator of cytokinesis 2)
- A0A8I3PWS3
- STAT3 (signal transducer and activator of transcription 3)
- IL15 (interleukin 15)
- HIP1 (huntingtin interacting protein 1)
- APOA2 (apolipoprotein A2)
- COLEC10 (collectin subfamily member 10)
- CALR (calreticulin)
- FPR2 (formyl peptide receptor 2)
- COLEC11 (collectin subfamily member 11)
- ANKFY1 (ankyrin repeat and FYVE domain containing 1)
- TOR1A (torsin family 1 member A)
- ARRB2 (arrestin beta 2)
- C3 (complement C3)
- A0A8I3S7N3
- BICD1 (BICD cargo adaptor 1)
- IL2RG (interleukin 2 receptor subunit gamma)
- A0A8I3S0A6
- MYO18A (myosin XVIIIA)
- GAS6 (growth arrest specific 6)
- A0A8I3S5W6
- VEGFA (vascular endothelial growth factor A)

GO term: positive regulation of endocytosis
Any process that activates or increases the frequency, rate or extent of endocytosis.
Identifier: GO:0045807
Synonyms: up regulation of endocytosis; up-regulation of endocytosis; upregulation of endocytosis
Parent terms: is a regulation of endocytosis; is a positive regulation of transport; is a positive regulation of cellular component organization
Regulates: positively regulates endocytosis
Child terms with annotated genes: positive regulation of receptor-mediated endocytosis (29); positive regulation of pinocytosis (6); positive regulation of phagocytosis (42); positive regulation of synaptic vesicle endocytosis (2); positive regulation of ubiquitin-dependent endocytosis (1); positive regulation of caveolin-mediated endocytosis (1)
